# SPI1 20887958 CHIPSEQ HPC7 MOUSE

Organism: Mus musculus (genes given as human orthologs)
Source: ChEA3, literature ChIP-seq library
Content: genes bound by the factor in one published ChIP-seq study

Putative targets (2039):
TRIM37, SLC30A1, STAM, TMEM87B, DUSP4, IRAK1BP1, ASXL2, GIT1, GCC2, SLC30A9, ATL3, CMTR2, PLA2G2E, DLG4, BRAP, METRNL, UCHL3, FBXO42, SMYD2, ODAD4, SYPL1, DCTN5, TPP2, MAPT, ALMS1,
AXIN1, POFUT2, OGFOD1, UBXN7, MGA, GLRX2, PIP4P2, TAC4, SLC30A6, INF2, MDC1, GTF2A2, PADI2, ING4, BCL10, RC3H1, LRRC23, DNAJC3, UTP4, ANGEL2, SPIRE2, UBR4, ADAMTS10, GRM4, ANKRD27,
TMEM214, YPEL4, SPOP, TWNK, MTMR4, TTC14, SNRPD1, PPIL4, SRC, NUDT8, DIMT1, NR1H3, PLAT, CLSTN1, TMEM127, RCBTB1, CSTF2, PHKB, MCAM, IFT88, PHLDB3, ADPGK, PPA2, CYP20A1, NCF4,
VRK3, ARFGEF2, EIF2AK3, HSF1, CTBS, LCP1, UBE2N, SNCAIP, USP16, ESYT2, PIP5K1C, ATL1, EIF4G1, VPS16, ACSL1, MIR219A1, SGSM3, GORASP2, RBBP7, CLIC1, RPL36, SMPD1, TFDP2, RENBP, USP1,
SFPQ, XRCC6, BRD9, GMFG, THOP1, RNF139, RPL10, RANBP2, BIRC5, PHLPP2, SLC38A9, ZCCHC2, CCDC125, MRPL57, TMED9, DNAJC14, SLC41A1, TIGD2, NOP56, PARS2, WDFY2, RNF14, AURKAIP1, OGG1, TUBA8,
ALG5, TPR, CHRAC1, MORN2, NUDT21, B4GALT3, RDH10, ERLIN2, PPP2R1B, TOR1B, SHROOM1, CCDC134, SIT1, DNMT3B, TTC7A, ST3GAL2, ASCC2, IL6, COLGALT1, PMPCA, DDX41, RPL31, CC2D1B, CGGBP1, ALG1,
RIOK2, NTAN1, CNEP1R1, EXOSC5, ANO6, LYAR, STX6, SFXN1, PRKCSH, MIB1, MIR27A, SIX5, HGF, CCDC51, CNTRL, SRSF1, GARS1, ADCK2, STARD3, TDP1, DXO, MTA1, VHL, MAFK, SLC61A1,
GDAP2, METTL16, NDUFB5, RRAGA, TMX1, EIF4A2, MRPS18A, AFG3L1P, FANCI, CLDND1, ELMO1, SKIC3, BNIP1, LIMD1, KIF3B, USP37, MIR423, DDIT3, NDUFS2, STK16, IMP3, RPL6, TMEM167A, METTL8, NRDC,
ANO8, ANP32E, ELOVL6, IDUA, CEBPB, LRRFIP1, PIGT, PES1, NFKBIE, PDP2, NAPSA, PPP2CB, DAPK1, FADS2, TNFRSF1A, SEC63, PARP11, SAP18, ANXA2, YARS2, UBE2D3, IFT52, ARPP19, PIH1D1, YRDC,
SNRPC, IFT25, ADAT3, SNRPD2, AP1G1, ZNRF2, NBR1, TMCO1, EIF4E2, TAX1BP1, NOL10, WIF1, AP3S1, GNG10, PTPN1, ADIPOR1, ARMC7, ZC3H13, MIS12, LMBRD2, TLK2, TOR1AIP2, KAT14, SUGP1, WDR55,
SREK1IP1, COP1, SSR4, SLC29A1, LYN, ADH5, MAD2L2, RAD1, PARP6, SEC14L2, IFT122, TKT, ZDHHC13, RCOR1, FBXO7, PDK1, DNAJC5, RNF8, DYRK1A, LRRC40, PARG, APH1A, PANK3, EBAG9, GPN1,
RNF114, ITGAV, GALNT10, FIBP, CDC42EP1, ATG4B, IFT38, RAB34, PLXNA2, EIF2D, BTBD2, PRPF19, THAP6, PHETA2, CRTC2, SAP130, TAOK3, MIR718, ARPC2, CDCA7, DDX39A, LYST, RAB43, ONECUT3, ABI2,
ASCC1, NDUFB9, CAPZA2, HYI, GPR39, COG2, PANK2, MYL12B, RETREG2, CAPN10, EHD1, MED4, KDM5A, TPRA1, CLEC16A, TMEM203, SLC20A2, PSMG4, GLB1, RASGRP4, ZBTB14, PPM1D, BPI, TMEM128, PRKCQ,
RNF41, AHDC1, FARSA, ZFP90, BAG6, HEMK2, NT5M, DAP, FYTTD1, CHCHD7, ABHD1, PAQR7, MATK, MIR484, MRPL23, LASP1, CDCA5, CIAO3, POLR2H, UBE2F, RPL5, PSRC1, SNX3, MRPS35, CD84,
FASTKD2, MRPL1, LRRC8C, BZW1, AGPAT4, RPL28, PTAFR, PPIB, ITGB2, MCOLN1, PTER, DNAJC11, SDCCAG8, SON, CCT4, CCND3, BBS9, EIF3K, DUS3L, ANPEP, TTPAL, UBXN4, CLK2, PIK3IP1, OAZ1,
UBE2Q2, RAB3GAP2, PURB, TTC28, GABBR1, ARPC5L, NSL1, VEGFC, MAPK1IP1L, UNKL, EXOSC7, ARHGAP30, RPS15, KIF20B, IMMP2L, N4BP2, RBM22, MRPL58, MOSPD3, TMEM170B, MYBBP1A, RBX1, ATXN10, TRMT10A, AAGAB,
SGIP1, TMEM106C, LSM10, MBLAC2, GMPPB, PAPOLA, ADGRE4P, ARMC9, DENND1B, RPL37A, SRPRA, SGO2, SCYL3, DCTD, MAP4K1, ZFP3, SIX3, ADCK5, RPUSD4, KCNC3, USE1, SIRPA, APBB1IP, GCAT, ASPH,
LARP4, SEC61B, NUS1, DOCK8, WWP2, PPP3R1, SRRM2, RXRB, HCLS1, RFX1, CKS2, MRPL55, TMEM106B, WDR75, CDK5RAP3, ASAP3, MTF1, GPSM3, FZD2, RNF138, YY1, CACNB3, NCKAP1L, CDC16, ARPC5,
USP4, BRMS1L, GMPR2, SF3A3, YWHAE, SCO1, DNAAF5, TREM1, MRPL20, NME4, ASPM, DTWD1, MAP3K3, ATP6V0A2, GALT, SEH1L, SPRED2, GIPC1, E2F5, UBE2K, ARMC10, ALG11, NARF, RAD23B, TBC1D9B,
DLST, CD244, BABAM2, AEBP2, BHLHE40, UNC50, BOLA3, IKBKG, IER3IP1, SMARCC1, ACAP3, MTFMT, GET1, SPEG, FAM120B, FRAT1, ELK4, ATP6V1B2, ERO1B, IPO7, VDAC2, PBX4, SCCPDH, CSDE1, DDX55,
MANF, SMARCC2, TBC1D10A, NCF2, GPT2, MTHFD2L, EML4, AACS, TRIOBP, POLR1F, RNU7-1, PICALM, USPL1, LPCAT3, AP1M1, ORC6, KCTD6, COQ10B, PUM2, GSR, MNT, NFAT5, PIGM, DROSHA, SYCE2,
VPS36, RPL17, ZFP28, VPS18, DCP1B, EML3, HIC2, OCEL1, SYNGR4, USP8, PIGC, SERHL, MT3, HPS4, TTLL4, BRCA2, SMAD2, MED8, OTUD5, CASP8, POR, DCST1, ANKRD16, MED28, LETM2,
HSPBAP1, TGS1, CEP83, DMAC2L, MOB1B, SEC24C, RPL8, METTL2A, PGLS, KLF11, WDR90, ARHGEF3, SAR1A, ALOX5AP, USP10, EIF1AD, SETX, LRRC27, SNIP1, TMEM161A, RBM25, UBR7, TMEM33, ZNF148, OXNAD1,
CYFIP1, DPH7, ERGIC1, DENND10, MBD2, CALU, GPR160, VPS37C, RRAGC, GPR107, RPSA, GLIPR2, DOCK1, GTF2H5, TNFSF9, SCARNA2, RABEP2, COPS8, CCDC138, PCYT1A, RMI1, CSF3R, H3C6, CNR2, SNX9,
EIF2B5, SSBP2, PPM1A, AHI1, CEP85, MAPRE2, IRAG2, RHOH, IWS1, ACTR5, CSE1L, TECPR2, CBX3, CMTM6, PLOD3, LTB4R, FBXO22, STRAP, MRPL52, CREG1, HPCAL1, HIC1, ARID3A, MAD2L1, PTPN6,
SLC25A16, RNMT, IQGAP3, MIF, SCAP, PPP1R21, CBFB, F8A1, TRIM25, RARS2, LY96, ATG16L1, GADD45G, RNF20, MIPEP, NSUN2, ELL, TRAF3, ITPKA, SV2A, TMEM143, STRADB, DOHH, MBNL1, CDC7,
EIF5A2, BCL2L11, NUMA1, KLHL42, MAP2K7, MRPS23, GCLC, STK11IP, FHL3, NME6, F2RL3, NOMO1, VAMP3, NDC1, HBS1L, IKZF1, KATNA1, LSM4, MAEA, LPXN, CNOT8, SLC16A1, FANCE, TRAF3IP2, GLCCI1,
RNF4, SERF2, MORC3, MON1B, ZNF276, FAF1, TLR9, GK5, GLUL, PPP1R16B, TSC22D4, UBE2J2, TCEA2, DYNLT4, NAGK, SLC66A2, VAV3, PHF14, ARRB2, SCAF8, EIF4EBP1, CUTC, ARHGEF4, NXT1, NRM,
MAP3K2, CAMLG, PHB2, PRKACA, SLC25A24, HYOU1, TRIT1, GNA15, ZFPM1, HMGXB4, SOD2, PGK1, TRIM33, NFRKB, IMPACT, EP300, TIMM10B, RAN, AMIGO1, IL1R2, EFR3A, SYF2, CUL2, INTS12, AK2,
STAP1, MRPS9, SH3RF1, FUBP1, TARS3, PPA1, NECAP1, KMT2B, DUT, ABHD4, YTHDC2, SLC9A8, YWHAB, ANAPC11, SLC45A3, FOXN2, FKTN, SNAP29, FGD1, BTG1, PREP, TTC3, GGCX, PGAP6, HM13,
HDDC2, CECR2, ELOVL1, NOSIP, DNM2, OSTM1, YPEL5, MAPK13, CLPP, NSFL1C, FOSL2, PGS1, TAPBP, NDUFB7, GPD2, STARD8, RPL36A, JMJD1C, MXI1, LSM1, PRKN, PAIP2, TACC3, GNPAT, LTB,
GPSM1, SUPT4H1, TBCC, NCBP2, TMEM208, GRHPR, TBP, NMNAT3, MCM5, FES, CSNK1G1, SLC35B2, IVNS1ABP, PICK1, PHYH, HMG20A, ADGRG5, DYNC1H1, UBXN1, AMZ2, SNORD55, PAOX, TOGARAM1, RPN2, ADSL,
GSTO2, ADCK1, SH2D5, ARF6, KCNJ2, SMG5, RSL24D1, VAMP4, CHPF2, ATP10D, B9D2, MACROD1, E2F4, SSU72, DCK, MOB4, JDP2, ARPC1B, BCL2L13, YARS1, TRIM11, ARHGAP6, SNX17, LYSMD3, MORN1,
PDIA3, UBP1, FAM53C, SLC19A2, IREB2, ELP2, SENP7, TIPARP, TYROBP, GNL2, CYLD, MARS2, ADCY6, HTT, SRSF5, NFX1, LIN7C, PLPP5, TALDO1, AFF4, KLHDC10, MUL1, RAP2A, PACC1, PTPN18,
MALT1, RBM33, GMIP, RCAN2, RPL27, LZIC, NCAPD3, SRSF9, CDHR4, POLR1E, VPS8, EEIG1, NR0B2, RELL2, GPS2, SUCLG1, IL17RD, UPF3A, KRABD3, UNC119, SH3BP1, PIP4K2B, HNRNPH2, PGP, TPRN,
UTP23, ZCCHC7, PLVAP, UNC93B1, THNSL1, INTS7, PPIG, HNRNPA3, NANS, NEDD4, KDELR2, WNT3A, SHOC2, MAPK1, MED13L, LRP10, NUFIP2, PAQR8, PI4KB, ACKR4, UGCG, DEDD, CAB39, PEPD, LCE1B,
SASS6, IRF1, TMEM123, CASP6, TERF1, ARL9, FTO, ISG20L2, AGBL5, DCAF8, COG5, G3BP1, RBL2, ARHGAP18, CTNNA1, TMX3, PPP2R5C, PRAM1, NEURL4, CLCF1, SNTB2, SIN3A, AHNAK, SNORA78, CASP7,
ARNT, CD101, DDX31, SFXN2, CMAS, RCN2, CNTLN, UBE2G1, EPN1, GABARAPL2, EVA1B, TCHP, ATP6V0E1, RGP1, PCM1, RTTN, MESD, PPP1CB, EFL1, YJU2, DYNLT2B, POLDIP2, TPD52L2, EIF5, SNRNP48,
RAB29, PWWP2A, ZSCAN12, BCAS3, SYNE2, ATP13A1, ARV1, TFEB, HINT1, SH2B2, UBR3, PPM1L, ANKHD1, PIGL, ARSG, BAMBI, ITGAL, CAMK2G, ANAPC4, CDK8, GSK3B, HYAL2, PRR5, ENOPH1, CYB5R1,
HSBP1, KCTD9, SYS1, PLCG2, PHRF1, THUMPD3, RNGTT, PDCD4, RPL35A, TRIB1, PRPS1, UBAP1, AHSA1, RANBP3, BCLAF1, SOAT2, PIK3C2B, PDXP, SNAPC5, HPRT1, DHX35, NUTF2, ZC3H15, FANCL, CISD3,
CNST, TMEM223, NRBP1, FGFR1OP2, SURF2, G2E3, XIAP, RPS16, HNRNPH1, PIM1, TBC1D20, RACK1, RSPRY1, TNNI2, SLC2A1, PAN3, TIA1, STXBP2, NUB1, AAK1, BFAR, EDEM1, DLGAP4, RPL21, LAMP1,
MARVELD1, ARPC3, GCLM, TPST2, ATG7, EMC2, TRPV2, DDX11, SLC6A6, CUX1, CACNA1G, TRUB1, HSPA5, NIBAN1, PI16, LMBRD1, AMMECR1L, SCAMP2, TCF25, PSMA6, RAD54B, RNF170, SRM, LRRC20, TMEM185B,
DCTN4, RAE1, KLHDC1, TRIM35, TBX15, FBXL14, SP1, PRKDC, ZGPAT, CCNE2, TUBG1, RDH14, WLS, DOT1L, ENO1, XRN2, PGM1, ERCC5, DENND4A, PHF12, CABLES1, TRMT112, NAA20, RAD51, PSMD14,
IER2, PPDPF, RNPS1, DBR1, SOCS4, NAA38, HARBI1, RIOX2, AP3B1, ENG, LRRIQ3, PIGK, TLE3, ATIC, NFU1, TPT1, TDG, PLD4, AGPS, TNKS2, TDP2, MAP3K11, VAC14, UBE2D2, EIF6,
NUDT1, PRPF6, MANBA, RHOBTB1, MCPH1, DAXX, RELA, AKT1S1, PRMT9, HEXA, ALG13, COG1, POC1A, FXR2, LSS, ATPAF1, DDX51, FEM1A, VAMP1, POLR2I, GMPS, SLC33A2, ACBD5, TBC1D22A, PPM1H,
KIZ, IFI35, TUSC3, TIMM8B, MRPL9, AVL9, ARPC4, B2M, MSH6, PPRC1, LTC4S, DVL3, PTRH1, TMEM192, NR2C2, GALNT2, CNKSR3, CCDC126, ARHGEF2, CYB5R3, SREBF2, RHBDD2, PRRG2, GPN2, COPA,
PLRG1, VPS13B, CSRP1, MYG1, VIPR2, SLC35F5, BEND3, CAD, KAT2B, HACD2, EPHB4, NIBAN2, PHKG2, POLD4, POGLUT3, PET117, TGIF2, ALDH9A1, EIPR1, EID1, PYCR2, SLC9D1, PTGS1, TXLNB, FAM174A,
AGPAT5, SUPT3H, H4C11, ISYNA1, SYMPK, SPAST, NOLC1, PXN, EIF4B, MGAT2, ERGIC3, DHX16, FKBP1A, FMC1, MIR210, NAA60, CLTA, ITPKB, OSGIN1, TAF5, SSH2, BCL2L2, MRPL34, SOCS5, PIAS2,
RABIF, RFX7, NIP7, COPG1, PTPN9, PACRGL, RAB3IL1, CERS2, GDPD5, PGM2, FABP5, RPL38, TMEM165, STAG1, VAPB, PPFIA3, LPAR5, NOP2, LBH, MYBL2, PSMB8, FIP1L1, MATN1, HCFC1R1, EIF3L,
EIF5B, NEMP2, NT5DC3, DNAJB11, ZFR2, APC, EXOC3L1, ZNHIT6, TLCD3A, SPDYA, SPG7, RHBG, TMEM154, LMTK2, SMARCA4, PROS1, IMMT, PEF1, CRYGN, KIDINS220, MAFF, CCM2, TTC38, FN3K, CDK11B,
HEXD, IRF4, TADA1, H3C10, SDCBP, GINS3, OSBPL2, AIM2, MTMR6, ZBTB9, FOXJ3, GTF2IRD2, YWHAH, TM2D2, BACH1, GTF2H3, STAT1, SERINC5, AGFG1, CCNT2, TRNT1, BCL7B, DDX46, CIC, LAPTM5,
LYL1, ZDHHC2, MTBP, PPP1R15B, BSG, PRR14, PRPF31, TBC1D9, SLC25A20, HMGCL, DTNB, CARF, PHF8, PHF23, TMEM191C, MAPK9, CNNM1, COX5A, SP140, LTO1, THAP1, PKD1, SRP9, THOC5, NUP214,
TBX2, GABARAP, ZFC3H1, P2RX4, DDX42, COX5B, MAN2B1, RUFY4, CD164, ZBTB41, CTU2, KIFC1, PDSS2, KIF15, ABCD1, MAPRE1, ABCG1, LRRC45, CDCA7L, MYNN, TMEM38A, RAB4A, WHAMM, SLC9A1, TSPYL1,
SLC4A2, SIK3, MTA2, NCEH1, AUP1, PPID, MED12, PPTC7, NUBP1, NUP155, ETNK2, DNAJC25, SIRAL2, DOC2B, ILF3, TMEM17, MFAP3, TSPAN32, PTPN7, UBAC2, GIN1, TRIM7, VDAC1, ARID4A, ARHGAP9,
CBR4, FBXO21, RUNDC1, RAB8A, VLDLR, ASPNAT, PNPLA8, ZFYVE27, ITGAX, ABHD13, PELI1, FOS, SLC15A3, OPA3, FGFR3, ZXDC, FASTKD3, MDN1, LRRC59, TIPIN, RELT, PHAX, BMP8A, SPHK2, ISL2,
ZC3H4, BCS1L, PPP1R1A, PHF20L1, CD300A, SNX30, CPSF7, ZZEF1, DNAJB1, PARD6B, UBC, TYW1, PCK2, SLAIN2, NFATC3, MUTYH, CDC42SE1, EXOSC6, COMMD2, ZBTB1, FLOT1, STK38L, SELENOK, NYNRIN, MBTD1,
HPS6, LIMS1, STRIP2, P2RX7, ELF1, PNPLA2, MYO5A, SPPL3, LPGAT1, PTPA, CDKL3, FBXL4, TOP3B, ANAPC13, RARA, NEK1, MTG2, POGZ, UCHL5, MRPL12, G6PC3, CDC37L1, RWDD4, SHISA2, SYNPO,
MGAT1, STK40, MAPK3, PPP1CA, RAB6A, RPL18, PARP4, HES7, COPS6, STK4, ALKBH1, GNL1, FBL, COMMD10, ADAMTSL2, ACTR3B, ACTL6A, RNF135, GGT5, CCNC, RBM38, LTA4H, CYB5B, TRMT2A, SF3B4,
DISC1, RICTOR, SEC11C, EEA1, RPLP2, OMA1, NXF1, MIR449B, NOL12, ANAPC10, BAZ2A, IFNGR2, BOLA2, TBC1D1, COPB2, ABL2, GSE1, CLINT1, HTATSF1, PIN1, AZI2, FAF2, CYTH4, PIKFYVE, RALY,
B3GALNT2, ITPR3, TRIP10, DVL2, PSTPIP1, MATR3, TUBGCP5, RPTOR, PHLDA3, STX18, FFAR4, CD48, GPAT3, DEPDC5, TRIAP1, HEXIM1, SMAD7, RNF13, MAPK14, ING3, NOCT, TMEM161B, RMND1, DAZAP2, ARID1B,
NUDT18, GIMAP1, VARS1, CHD7, KLHL21, MRPS15, RGS14, RPS21, CYB5R4, PRP4K, FUBP3, PIGG, AGAP1, RDM1, PPP3CA, UBTD2, CMTR1, PLEKHA4, NCOA3, PRPF39, RPP14, DUS2, REST, ETV3, TMBIM6,
GTF2E2, WAPL, ITGA6, ITGB3, RAET1E, NMD3, VAV1, MFSD1, GPAA1, BICD1, TXNL4B, IRF2, PSKH1, BBS10, ZSCAN2, FRMD6, PLPP6, MAN2A1, EIF2A, NOL3, RAB33B, RNF34, MTSS2, MICU1, ZYX,
SDHB, WSB2, SIAE, H2AC13, FAM32A, ARL8A, CCDC137, NKX2-2-AS1, DHX34, ATP2A3, STK35, PPP2CA, RASL11A, NELFE, FZD4, MCTP1, LRRC14, WDR41, RNASEK, NDE1, MPHOSPH8, BTNL2, LRP11, PTGIR, TAMALIN,
STOML1, DPP8, TSEN54, COG4, TXNRD2, TFIP11, AKR1B10, SAMD8, PUS10, CCNL2, ATAD2B, LUZP1, IRF5, NR1I4, PSMC2, CPNE2, DDA1, ARHGAP1, MIR155, TNRC6C, POLR1D, PPP4R3B, PSMD13, ANKRD52, PEX10,
PCSK7, EEF1G, TUBB2A, FAU, SRFBP1, ELOVL5, MTO1, GARIN5A, SMG6, PPP2R5A, TMEM120B, DAAM1, RIC8B, AGPAT1, SETD2, KRR1, EIF1, ATG2A, DDX27, LAMTOR5, SNX21, LYRM2, PDCD7, DBNL, RRAGB,
CDK6, EBI3, PLSCR1, ANKS1A, NPTN, DNAJB6, R3HDM1, COX4I1, CHAF1A, CHORDC1, MYO9B, MYO1F, CDKN1B, LY6G6F, GLE1, TFRC, GATB, FRS3, NAA80, KHNYN, D2HGDH, PDSS1, CFL1, TNNI3, DAND5,
CERS4, PPP1R16A, CNNM2, GALNT11, MINPP1, DNMT3A, GEMIN8, ZBTB17, ACBD6, SAP30L, FGD2, ADAM10, NDUFB2, WDR11, EAF1, UPF2, GMPR, IFNAR1, IFRD2, MOCS1, FARS2, EDEM3, PFDN5, KLHDC2, OGFR,
PRR7, PPP1CC, KIF18A, TAF13, PER1, CXCR5, CALM1, IRAK4, HNRNPF, AMACR, SECISBP2, PPFIBP1, F12, SLC7A6, FMNL1, HERC4, PPP2R2D, CNNM3, COASY, DERA, FN3KRP, FTH1, NIPSNAP3B, KLHL36, DUSP6,
TRIM24, RASAL1, TEF, BUB3, TLCD1, DEPDC1, ZBTB12, PRELID1, IRGQ, WDR53, SF3A1, NUP93, ANKFY1, STX16, LRRC25, COX17, GP9, FNBP4, SLTM, CRIPT, MEF2D, UCP2, PDCD11, SS18L1, BAIAP2,
CSF1R, OXA1L, ABCC1, PDCL3, SUN1, TTF1, DNAJB12, PLD2, XYLB, EVX2, IRX5, ATRN, EEF2, IMP4, ACAD9, SF3B5, RPE, SRSF4, KISS1R, TM2D3, RINT1, MAP1LC3B, ANGPTL2, RNF168, SUZ12,
CRCP, CCL2, RAB2A, CDK19, SETD5, UBN1, ANKLE1, IGSF8, PTGR2, BUD13, PARM1, PYGB, ORAI1, VPS29, ELFN1, PLEKHA3, TAGAP, IDH3A, EIF2B2, ZBTB11, CERT1, AP1B1, ENC1, RINL, NOTCH4,
ZBTB2, MED30, CHD9, TMEM14C, PLPBP, NKIRAS1, NAPG, PRKAB2, ITPR1, PPARD, XPO5, WDR48, RNF31, RNASEH2C, AP1S2, POLR3E, TRAPPC5, TES, BCORL1, GDI2, ZMYM6, SHISA5, CPEB2, ZC3H18, PRR13,
ZFP1, MBD5, WDR5B, ARL5B, MKS1, DUSP26, WRAP73, EEF1B2, EMILIN1, CLYBL, PSMB2, DCPS, ANP32A, MCTS2, NME7, ENDOG, DRC8, PSMD12, MAF1, DOK2, SARAF, RNASEH1, LUC7L, APOBR, WAC,
CTCF, GFM1, PFDN2, INPP5D, RAB38, GLRX5, MLF2, PSMA5, CLN8, TOMM70, MARS1, POLR2C, PPAN, TMEM59, CEBPD, NTHL1, NR2C2AP, MYPOP, MSH2, IRAK2, ZC2HC1A, BAD, HP1BP3, DHPS, HAT1,
GRK4, WEE1, RTN4, ORMDL1, KIN, FAM163A, ARL8B, PTGS2, MVB12A, MCL1, TUSC2, MRRF, SSBP1, PRPF4, ADK, TPRKB, SNUPN, VPS13C, CDHR5, CCNYL1, FAM43A, GOLPH3, GTF2H1, SMC6, MYO6,
PGAM1, ORAI3, GLUD1, PITPNA, CHMP3, STX8, HHEX, HIBCH, TOM1, DR1, TSLIG1, TLE5, KRTCAP2, HDHD2, TIGD5, SEMA4F, ALG10B, CRK, PEX6, DLEC1, POFUT4, ABLIM2, CIZ1, RGL2, IRF9,
PRTN3, WRNIP1, BFSP2, RAMP2, CNIH4, KLK8, CSTF3, SLC35B4, SLC5A3, IL21R, MKNK1, TREML2, DENND4B, TSEN2, POLR3K, CTSC, RHPN2, BTRC, HACE1, RIPOR1, NKIRAS2, PF4, MTHFR, SLC35E2A, SLC43A2,
NOL9, RAB35, RFC2, TXNRD3, HMOX2, CHSY1, TOPBP1, SAMD14, KTI12, RPL13, SESN3, BCL11A, YIF1B, BCKDK, MTMR2, SLC52A1, RRN3, PRMT7, DAZAP1, SPSB3, DNAJB2, SASH3, DHRS9, TRMT1, ATG5,
ABCF3, MYCBP, PKMYT1, CHMP1B, EPSTI1, CD151, SYNRG, SF3A2, GALNT4, MRM3, RPL22L1, WDR19, TOX4, GIGYF2, MIR142, HNRNPUL2, ACBD3, RABEP1, DCP1A, FDXACB1, FAM133B, RPAP2, NDUFA7, ICMT, BCAT2,
CDC25B, TENT4B, TWF2, PAK1IP1, MOB1A, U2AF2, TTYH2, RPL14, YTHDF3, HEATR6, S100A4, SLC41A3, RCL1, WDR43, RIOK1, MYADM, BSDC1, GJD3, MPC2, SCARNA17, ODC1, CBFA2T2, CLASP1, CSNK2A1, KDM1B,
COG8, RAP2B, UHRF1, IGFBP4, TRIM27, USP9X, SEC23IP, HOMER3, KAT6A, CITED2, PGBD5, CASP3, CCPG1, KLHL12, REEP4, HAUS2, PKM, HCFC2, COLGALT2, MEAF6, VPS72, TMEM175, IFFO1, ITPRID2, FKBPL,
VRK1, HSD3B7, MEA1, PWP1, CTDSPL2, CIBAR2, CUL7, NPHP3, CORO1B, HS6ST1, ADRM1, SETD6, PGGHG, CASP9
